# host intracellular part

Organism: Homo sapiens
Source: Harmonizome dataset COMPARTMENTS Text-mining Protein Localization Evidence Scores
Set type: cellular component
Association: protein-cellular component associations from automated text-mining of biomedical literature
Measurement: association by text-mining

Any constituent part of the living contents of a host cell; the matter contained within (but not including) the plasma membrane, usually taken to exclude large vacuoles and masses of secretory or ingested material. In eukaryotes it includes the nucleus and cytoplasm. The host is defined as the larger of the organisms involved in a symbiotic interaction. (Gene Ontology, GO_0033646)

Genes (502):
CD4, HBE1, CCR5, IFNA1, KRAS, RAF1, APOBEC3G, RIGI, TLR3, CXCL10, IRF3, TAT, TNF, MX1, CCL3, IFNA2, ERVW-1, IL2, CD38, CARTPT, STAT1, TLR7, SH2D3A, TP53, PPIA,
RNASEL, SH2D3C, BST2, HLA-B, MAVS, DDX19B, CCL5, PSIP1, HLA-A, TRIM5, IRF7, ACOT1, BCKDHB, DUT, ISG20, EIF2S1, PRF1, IL6, IFNB1, CCL2, STAT2, TERT, CCNT1, CD209, CSF2,
ISG15, IL10, TLR9, IL7R, SAMHD1, GYPC, HLA-C, OAS1, CUL5, IL1B, CD79A, PRKN, ACKR1, CDK9, DICER1, EFNA5, GLB1, IFIT1, IFIT2, USP18, CXCR3, CD27, SOS1, CCR7, IFNL3,
PML, MYD88, ATM, TNFSF10, FOXP3, CCL4, TICAM2, DAXX, CXCL8, TLR2, CDA, ICAM1, FASLG, HCK, CD40LG, IRF1, HCFC1, HLA-E, CD69, CD46, MRE11, CD81, CD3D, IFITM3, NFKBIA,
NTSR1, PDGFB, AKT1, GZMB, APOBEC3D, GZMA, CDK2, CXCR4, PPP1R15A, SP100, CCL4L2, IL24, CCL13, UNG, CCL4L1, CD86, FKBP9, IFNAR2, HBZ, FKBP6, FKBP7, CASP3, FKBP3, CTLA4, CREB1,
IFITM1, CD276, IL4, IFNA17, PTBP1, ACBD3, PVR, TLR4, KIR3DL1, PCBP2, ATG5, CD40, PLP2, SRC, ICAM3, IL18, FAM111A, BEAN1, BECN1, TBK1, TLR8, AGO2, CXCL9, CD34, CD80,
DDB1, GOT1, LCK, JUN, GSTA3, IL15, ATRIP, GSTA2, GSTA4, IFNAR1, GSTA1, FKBP10, DHX58, FKBP5, XPO1, FKBP2, CDSN, ILF3, CENPV, SRSF1, ZCCHC7, CTRL, IFNA21, KNTC1, IRF9,
RNASEH2A, IL1A, CCR2, MMP11, SH3BP5, IFIT3, IDO1, PTGS2, CREBBP, PPIG, IL7, ALB, KLRC1, TRIM22, SOCS3, GOT2, HSPA4, CD68, CCR3, C1QTNF12, POLR3GL, COLQ, ATAD2, NUCLEOLIN, STAT3,
IL17A, IFNL2, CXADR, IFI35, TSPO, TRAF6, B3GAT1, GPR15, CXCR2, RAG2, KIR2DL2, ANKRD30A, ZNF134, TBC1D22B, TOR3A, EEF1AKMT2, NXF1, ZNF17, ACE2, BAX, EIF4G1, CLEC4M, MOV10, CDKN1A, MTOR,
ELOC, LIG4, TCF3, RELA, PPBPP1, USH2A, WARS1, TGFB1, IFI16, PASD1, RAD50, HSP90AA1, ZNF35, METTL9, TAX1BP1, LGALS4, STING1, PCNA, TNFRSF1A, RALA, IL18BP, EIF4EBP1, NECTIN1, PABPC1, RTRAF,
PALS2, B2M, MED11, TNFRSF14, SLC5A5, TRIM25, PTPN2, HSPA8, KLRD1, BATF, CASP8, DDX6, G3BP1, CD83, RXRA, IFNL1, HDAC1, LAMP1, ITGAM, H2AX, CCR6, ARPP21, IFIT1B, SLPI, CBLL1,
TYK2, TSG101, CD19, CPSF1, FASN, IL2RA, AGFG1, CXCL1, KPNA2, NELFCD, TNPO3, NFIC, ERN1, RNF26, TOPBP1, BCL2L1, KPNA5, DEFB1, PELI1, MRPL1, FURIN, LTA, UNC93B1, NOS2, TMEM11,
MIR223, CUL2, ATF5, RIPK1, NLRX1, SP1, JAK1, NFIA, TRAF3, BIRC5, ELOB, FKBP4, CHEK1, ACTG1, FKBP8, DNAH8, UBP1, UPRT, CDKN2A, IL12RB1, MDK, TYMS, COPS6, CDK1, RAB18,
MGAM, CD52, ZNF175, PDZK1IP1, LAMTOR5, CXCL2, ANP32B, PILRA, HNF1A, CCL22, STN1, NCAM1, HNRNPM, REXO2, SHE, TRIM62, DNAJB1, DDX5, AP1M2, APOBEC3B, CXCR5, IL22, AP2M1, PTPA, PPP2R3C,
ANXA5, HNRNPUL1, AGO1, KAT2B, CCND3, TAOK3, LGALS9, LGALS7, APOBEC3H, USP7, KIR3DL2, CAMKV, LIG1, CCR1, CD74, EIF4E, KHSRP, IFNG, FAIM, NFIX, PPP1CA, PID1, TBC1D22A, CD160, SCARB1,
LIG3, SRY, TOP2B, PI4KB, ABHD2, RETREG1, IL23A, TNFRSF1B, EIF2AK2, TRIM15, ATF6, AHCY, C11orf40, TRIM56, CARD17P, MANEA, KLRK1, PRAMEF20, XBP1, EIF2AK4, REV3L, PCBP1, DTYMK, DDX3X, RMND5A,
PDE6D, YY1, TIA1, ZCRB1, RPA2, NDRG3, CDK4, HNRNPC, RAD51D, TBX21, ATRX, APOBEC3C, ZBED1, NAIF1, MDM2, DDA1, PRMT6, FGL2, APOBEC4, CIITA, BMAL1, SLC10A3, CCL21, MAP3K2, PAK2,
CCL19, CLEC4C, KLK10, RBPJ, ZNF185, ADA, NMT2, OASL, PPIB, ANOS1, MANEAL, ZNF165, SQSTM1, TNK1, MED27, MX2, SFTPD, CWC15, CCNB1, NUPR1, DNTT, MAPK8, XPO5, DEFB4A, HNRNPDL,
HDAC9, PI4KA, SIGLEC7, CASP7, PPP6R1, PDLIM7, ASCC3, EP400, CXXC5, MRAP, F2, CCL8, TMC6, SAV1, DDX56, MKNK1, POLA1, HNRNPK, IFNA8, DDX1, LILRB1, DCAF1, CR1, LSM1, CCL7,
TRIM69, CD70, INS, CD1D, PDLIM5, PPP6R3, SZRD1, ZHX2, NRBP1, DCT, CXCL12, PDCD1, NAGS, S100A8, UBXN1, RP9, NFIB, GPR183, NECTIN2, EGFR, TLR10, CCND1, IL3, CISH, CXCL11,
MYBL2, REL
